Gene set: regulation of actin filament polymerization
Species: Homo sapiens
Database: Harmonizome dataset GO Biological Process Annotations 2025
Description: Any process that modulates the frequency, rate or extent of the assembly of actin filaments by the addition of actin monomers to a filament. (Gene Ontology, GO_0030833)
Link: http://amigo.geneontology.org/amigo/term/GO:0030833
Set type: biological process
Association: gene-biological process associations from curated gene annotations
Measurement: association by literature curation

Genes (72):
ABITRAM, ALOX15, ARF6, ARFGEF1, ARHGAP18, ARHGAP28, ARHGAP40, ARHGEF7, ASB2, BAIAP2, BAIAP2L1, BAIAP2L2, BIN1, C15orf62, CARMIL1, CCL11, CCL21, CCL24, CCL26, CCR7, CDC42EP1, CDC42EP2, CDC42EP3, CDC42EP4, CDC42EP5,
COTL1, CRACD, CSF3, CTTN, CYRIB, DAAM2, ESAM, EVL, FCHSD1, FCHSD2, FER, GBA2, HAX1, HCK, HCLS1, HIP1R, KANK1, KANK3, KANK4, LATS1, LMOD1, LMOD2, MTPN, MYADM, NCK1,
NCK2, NCKAP1, NCKAP1L, PFN1, PFN2, PFN3, PLEKHG2, PRKCD, PRKCE, PTK2B, PYCARD, SLIT2, SNX9, SSH1, SSH2, SSH3, SYNGAP1, TENM1, TMSB4X, TWF1, TWF2, VASP
